Factor: jun-1 (BZIP domain-containing protein;Transcription factor jun-1)
Species: Caenorhabditis elegans
Database: ChIP-Atlas target genes
Method: ChIP-seq peaks within 1 kb of the transcription start site, averaged over public experiments; at most 1,000 genes are listed

Genes ranked by mean peak score (1000):
tasp-1, rnf-113, K01G5.10, rpl-3, T27A8.7, ins-39, ZK1248.17, H41C03.3, fbxb-58, rpl-35, cdc-48.1, C06A1.6, egg-5, iff-2, F54C9.14, rpl-18A, cyc-2.1, Y17G9B.5, rpl-15, K11H12.8, K11H12.1, cebp-1, jun-1, C16D2.1, cox-5A,
mog-4, puf-9, atat-2, eelo-2, rps-3A, ifet-1, set-16, drr-2, tag-340, nhl-2, ins-13, his-37, C50F4.6, rpl-12, lin-54, serp-1.1, W09C5.12, frm-5.2, srz-62, ska-3, rps-12, cbp-1, clec-78, set-21, rpl-7A,
C26H9A.3, C52E2.3, C52E2.2, cct-8, Y55F3AR.2, F44E5.4, rps-19, hsr-9, spcs-3, K12H4.5, K12H4.3, sec-61.G, F32D8.7, F32D8.13, epg-9, F16G10.6, hsp-90, C47E8.4, C47E8.11, Y39B6A.43, T24D8.6, wip-1, larp-1, hsp-3, C15H9.5,
pqn-51, K11D12.14, ntl-11, cmtr-1, trap-3, sec-61.B, hsp-60, Y22D7AL.10, mig-5, cct-1, tra-3, dld-1, nspg-9, K08F11.1, cnk-1, wwp-1, icd-2, zfp-3, Y80D4G.2, egl-30, C53H9.4, epn-1, spc-1, rpa-2, K12H4.6,
Y18D10A.4, fbxc-30, fbxc-29, gpap-1, eel-1, scpr-1, rpl-11.2, tos-1, dnj-13, F54D5.9, sqd-1, mcrs-1, atp-1, epg-7, Y105C5A.1272, Y105C5A.1268, lin-9, bet-2, vps-32.1, icd-1, C56C10.7, fust-1, C55C3.8, tag-325, tba-2,
C47B2.2, eef-1A.2, tub-2, Y71G12A.5, F17E5.2, vig-1, klp-6, tim-1, Y75B8A.23, rpn-3, hsp-110, nlp-4, F59C6.18, ntl-2.1, gmps-1, cap-2, bag-1, C34C12.8, ZC506.1, rps-28, Y41D4B.4, hat-1, M03C11.3, clec-9, ttc-7,
nra-2, lin-53, ddp-1, top-2, npp-3, dpy-23, rps-20, ekl-4, lgg-2, trf-2, hsp-1, clec-196, ndk-1, cert-1, Y105C5A.1, hex-3, fbxb-85, tmie-1, rfc-4, eef-1A.1, F07H5.13, wapl-1, htz-1, rsp-2, rsp-1,
sco-1, C01F1.6, rml-4, tba-1, cox-5B, eef-1G, ctf-4, Y39E4B.6, F02E9.5, rab-7, mex-1, W03C9.5, T24E12.13, nrde-2, atad-3, eif-3.C, ztf-7, drap-1, eef-2, clsp-1, C35E7.9, rab-14, nipi-3, lam-1, W03F8.4,
rps-15, F36A2.9, T13B5.9, let-70, klc-1, atg-7, fbxl-2, sec-15, C28G1.2, hsp-12.3, Y59A8B.24, F38E11.9, Y57G11C.8, vps-60, F41E6.15, Y62E10A.3, T26A8.4, pdtf-1, pkhm-2, mtm-3, ppm-2, hst-2, sym-4, B0284.3, slfl-3,
ubql-1, pdi-3, malt-1, ceh-38, Y25C1A.8, F48A11.4, C14A11.9, C04A11.5, dnj-9, attf-2, F09G2.2, wrt-5, pcn-1, rps-24, R11.4, vhp-1, Y94H6A.3, M02F4.2, Y39B6A.5, cpt-2, C08F8.9, rsl-24D1, glit-1, dnj-14, vps-39,
set-26, tsr-2, mif-4, ipla-6, prp-19, emb-1, K10D2.5, trap-2, ile-2, snr-4, xbp-1, imb-3, rpl-37A, bop-1, vha-12, mdt-19, apb-1, clc-23, cox-6B, nduc-2, Y71H2AM.20, nhr-47, dnj-19, hrpu-2, mans-3,
zip-2, F08G2.5, T24B8.3, crt-1, B0205.9, pdhk-2, smu-1, rpl-41.2, rpl-41.1, gnrr-1, rps-16, mut-15, fib-1, spe-15, eef-1B.1, aco-2, pfd-1, F01G4.6, lin-66, pafo-1, tomm-20, T13C5.6, C14F11.7, wve-1, R06C1.4,
cls-2, R107.5, mekk-3, hlh-11, plrg-1, set-4, eat-16, imp-2, enpl-1, tre-1, dad-1, mai-2, fdx-2, B0546.4, haf-9, rpb-11, W01G7.4, Y20F4.8, K11D2.4, rps-23, dpm-3, mig-38, F40F11.3, rme-1, lin-59,
T28B8.1, hmgs-1, F25B4.4, cdk-7, mrpl-28, F46H5.2, nhr-50, eif-3.B, sor-3, aakg-5, F02C12.3, C55A6.7, scl-2, epc-1, Y111B2A.12, haf-3, F57A10.2, unc-108, C27C12.4, C27C12.1, mrck-1, mrps-7, Y57G11C.3, smr-1, nduf-2.2,
dlc-1, pole-3, clu-1, prp-40, mrps-21, jmjd-1.2, F29B9.11, fbxa-90, efl-1, lgg-1, cnnm-2, R04E5.9, phm-2, daf-14, czw-1, F20D12.12, pdi-6, spk-1, rheb-1, B0464.9, agt-2, F09E5.3, gei-4, ppm-1.A, wshc-2,
pqn-59, ubc-6, aka-1, kin-29, lig-4, akap-17A, clk-2, C07H6.2, F58D5.5, vha-8, C17H12.2, uggt-1, dnsn-1, C24H12.4, vps-25, C37C3.9, C37C3.2, C37C3.18, otub-2, B0511.11, rme-4, sms-2, rocf-1, pqn-71, sre-47,
F13C5.2, jtr-1, Y77E11A.7, supr-1, dnj-28, fbxa-75, Y43F8B.2, enee-1, rpl-22, ify-1, klp-13, miz-1, cpr-3, hmg-1.2, gst-27, gst-26, usp-4, Y73F8A.26, unc-85, T02E1.2, C18B12.4, T07A9.14, swp-1, rpl-23, dbt-1,
sdc-2, swsn-7, spas-1, unc-14, Y54G11A.2, ubq-2, frg-1, ZK1010.2, pcyt-2.1, nhr-58, mrps-28, zip-1, lsm-6, sri-5, rsr-1, mdt-26, srh-2, gpb-1, Y53G8AM.8, F44E5.17, rpl-31, sac-2, slrp-1, nfki-1, C04A2.15,
scpl-3, F20D1.3, Y53C12A.6, nhr-142, F44E7.9, ift-43, fut-3, ftt-2, nhr-49, F44E7.4, F59A6.11, rps-4, Y43B11AR.3, wdr-46, pqn-39, Y62F5A.12, rab-18, par-2, kbp-4, metl-1, ngat-1, K08D8.6, K08D8.1, sec-24.1, clec-72,
unc-16, ZK1098.12, R12C12.9, rsp-4, ndx-6, C18B2.4, din-1, R13A5.7, gcy-33, cpr-9, C36B1.9, tif-1A, wee-1.3, Y53C12A.11, chd-7, tbb-1, rib-2, arr-1, sucl-1, let-526, F53C11.5, rbc-2, asb-2, ndua-8, Y54F10AM.15,
rab-5, nmat-2, hrpu-1, fau-1, rpl-39, C26F1.3, sti-1, atp-3, gldi-8, F27C1.2, C42D4.13, srlf-7, eif-3.E, B0511.17, thoc-7, rpl-29, B0513.4, pde-12, E01G4.3, nhr-48, cfim-2, nra-3, abcf-2, T27E9.2, szy-20,
C18E9.5, pkc-3, vps-4, W06H8.6, prx-1, mgrn-1, chmp-7, mog-1, alx-1, rbd-1, T23F6.3, tmem-107, rps-26, meic-1, vps-51, lin-35, cyc-1, cept-2, pab-2, ccar-1, K02A6.3, Y56A3A.33, F28C10.3, rps-15A, polh-1,
tag-65, ccz-1, C06B8.7, egas-1, myrf-1, mdl-1, col-181, W09G10.9, rde-2, pfd-6, aak-2, wdr-23, lin-36, ndab-2, npp-8, egl-4, hrpk-1, F40B5.2, cpsf-1, srpa-68, srh-16, npp-14, cel-1, F55A11.6, elt-2,
crh-1, C07H6.9, C04C11.25, phip-1, cids-2, allo-1, simr-1, cgh-1, acs-13, ZK250.2, C06A5.3, seip-1, lin-23, mrpl-12, Y39A1A.22, Y39A1A.21, Y39A1A.20, W05H12.4, C01A2.1, F13H8.2, F21C10.10, pir-2, rpsa-1, rbg-3, B0393.8,
pabp-2, marc-3, vps-72, C17E4.11, mev-1, ced-9, T07C4.12, F39E9.14, siah-1, cye-1, F55G7.1, Y87G2A.18, Y87G2A.1, sdha-1, madf-9, F22D3.4, ints-8, lec-6, pinn-1, hpr-17, F32A11.1, snrp-40.1, F08G12.3, ZK1290.5, F47D12.9,
cup-14, ndub-8, nhr-291, F36A2.7, kgb-1, T07A9.12, pqn-70, nhr-68, H12C20.7, eor-2, cey-1, Y57G11C.22, rpl-14, prp-8, bath-42, atf-6, fbxa-83, unc-33, swsn-3, Y8A9A.2, ogt-1, tag-281, tag-280, B0507.3, adh-1,
T26G10.1, H05C05.2, maa-1, C18D11.3, met-1, cav-2, micu-3, C43E11.12, F18H3.4, C14B9.3, gmeb-1, snx-17, acs-2, Y97E10AR.1, W02D3.4, W02D3.13, col-85, pqn-87, Y57G11C.1130, ruvb-2, T22D1.18, fbxc-19, fbxa-3, Y75B8A.28, vha-1,
sqv-3, syf-2, K04G7.1, F53A3.7, rps-10, tmem-39, ahcy-1, snrp-3, bmy-1, F09E5.11, C06B3.7, C06B3.6, arf-1, ubxn-2, unc-112, spcs-2, mrg-1, hrpa-1, jhdm-1, gsa-1, ugt-20, cct-7, T10B5.4, ubxn-3, reps-1,
mek-5, gtf-2F2, Y39B6A.37, C37A2.8, mrpl-55, algn-5, Y45G5AM.9, zip-5, cec-1, set-25, mnk-1, lsy-13, gtsf-1, unc-115, lnkn-1, famh-136, K07C5.3, K07C5.13, F48C1.3, B0361.11, rpl-13A, lias-1, sec-3, mec-6, Y41D4A.6,
Y41D4A.4, unc-23, wbp-4, F56G4.6, mdt-6, his-62, his-61, ZK899.1, Y57E12AL.6, Y57E12AL.1, vps-22, C27F2.9, fkb-6, F31D4.2, maph-1.1, npp-18, rpl-5, col-38, F48G7.4, nhr-255, usp-48, F30A10.9, lin-49, F17C11.4, atx-2,
ecps-1, dpy-22, rpl-10a, Y71F9AL.9, B0348.10, cdc-6, acin-1, nhr-119, nfm-1, F56H9.2, cyn-3, K10C3.4, F09E10.1, taf-12, rpl-38, rps-17, F56C9.10, ima-2, mtx-1, dnj-12, sap-140, sld-2, larp-5, C49C3.10, ash-2,
nosr-1, nbet-1, Y59E9AL.36, dhhc-3, col-72, tbc-14, mrps-10, wdr-83, akt-2, R12E2.13, spd-5, rsp-6, npp-6, C33H5.13, lin-28, fahd-1, ZK688.5, wts-1, sar-1, fzr-1, T20F10.2, eat-6, cpr-4, lin-7, Y54G11A.9,
Y54G11A.17, elof-1, F57G12.1, tatn-1, rpb-7, Y54E10BR.2, glr-6, twf-2, pdl-1, chst-1, C41C4.9, vdac-1, R05G6.5, Y57G11C.5, fipr-17, Y48A6B.3, klp-18, cogc-2, his-24, dhs-25, D1005.4, D1005.10, F09C8.2, rbm-39, ltah-1.2,
dhhc-9, atg-3, evl-14, dcn-1, srz-32, his-68, his-67, alg-5, ttx-7, F19B2.5, dyn-1, cyn-7, bath-36, F09E5.8, rgs-8.2, egl-17, ubc-25, cdk-5, T07F10.3, zip-4, sir-2.2, nol-58, Y43F8C.3, rcat-1, madd-3,
T10B5.3, mdf-2, nduv-3, rpl-6, myrf-2, Y39G8B.2, ife-3, sre-23, lin-13, mrpl-15, dnj-11, F38A5.2, bed-1, vha-15, F59B1.8, pde-6, Y95B8A.6, fbxl-4, rbm-7, nhr-35, rps-27A, srh-246, F37C4.6, sma-2, C26B2.7,
lin-40, F57B1.6, rpl-28, mrpl-49, zfyv-19, grk-1, F19C6.2, cts-1, frm-10, selt-1.1, mlk-1, mpk-2, immt-1, ccch-1, F21D5.7, F21D5.6, rpl-35A, hsp-25, farl-11, E01B7.2, C06H5.8, ska-1, brc-1, Y106G6H.16, npp-12,
ahsa-1, T23H2.3, C01G10.7, zyg-11, rbr-2, nurf-1, eri-7, eri-6, pas-5, swsn-6, perm-3, W04C9.6, W04C9.2, W01C8.5, T27A3.8, syx-5, rpl-23A.2, F55A11.1, C34B7.1, par-5, aat-3, M117.3, atfs-1, smg-8, fmo-2,
nxf-1, T07E3.4, H14E04.2, amt-4, K02D10.8, prel-3, sem-5, F16B12.6, pbs-1, gfi-3, M163.8, K08D12.3, anmt-2, rpl-9, lpd-7, Y4C6B.3, sas-4, pqn-42, mak-2, F10E9.11, F10E9.10, his-65, his-57, his-47, M04F3.4,
pud-2.2, pud-1.2, pud-1.1, kin-14, clc-1, T25E12.14, tag-30, snx-1, let-92, ech-2, syd-2, his-66, his-58, hel-1, C26D10.4, F17H10.1, B0272.3, F55C5.17, snt-2, rps-29, mppb-1, fem-3, fce-2, F48F5.8, rpn-9,
T06D8.9, zwl-1, ugtp-1, ipla-3, dot-1.1, abhd-3.2, rgs-6, pcaf-1, sly-1, sip-1, Y48G10A.2, nol-10, cec-5, pud-2.1, misc-1, kel-3, B0432.10, srh-269, ufd-3, C05C10.5, unc-60, rbm-25, W04D2.4, T28H10.1, F53E2.2
